Organism: Canis lupus familiaris
Source: Gene Ontology annotations
Aspect: molecular function
Evidence codes: IBA biological aspect of ancestor; IEA electronic annotation

Genes annotated directly (2):
- SLC6A14 (solute carrier family 6 member 14): enables, IBA; IEA
- SLC6A15 (solute carrier family 6 member 15): enables, IEA

GO term: branched-chain amino acid:sodium symporter activity
Enables the transfer of a solute or solutes from one side of a membrane to the other according to the reaction: branched-chain amino acid(out) + cation(out) = branched-chain amino acid(in) + cation(in).
Identifier: GO:0015657
Parent terms: is a organic acid:sodium symporter activity; is a branched-chain amino acid transmembrane transporter activity
